Set: HSF1-dependent transactivation
Species: Homo sapiens
Database: Harmonizome dataset Reactome Pathways 2014
Link: http://www.reactome.org/PathwayBrowser/#/R-HSA-3371571
Set type: pathway

Genes (34):
AKT1S1 CAMK2A CAMK2B CAMK2D CAMK2G COL4A6 CREBBP CRYBA4 DEDD2 DNAJB1 DNAJB6 EP300 FKBP4 GML HSBP1 HSF1 HSP90AA1 HSP90AB1 HSPA1A HSPA1B HSPA1L HSPA2 HSPA6 HSPA8 HSPH1
MLST8 MRPL18 MTOR PTGES3 RLN1 RPTOR SERPINH1 TNFRSF21 UBB
